Organism: Nakaseomyces glabratus CBS 138
Source: Gene Ontology annotations
Aspect: molecular function
Evidence codes: IEA electronic annotation

Genes annotated directly: enables, IEA (5):
- CAGL0F00671g
- CAGL0G06336g
- CAGL0J00693g
- CAGL0K03487g
- MYO3 (myosin family protein)

Further genes annotated to more specific terms (4):
CAGL0L05104g, CAGL0I07029g, CAGL0M02189g, KAR3

GO term: cytoskeletal motor activity
Generation of force resulting in movement, for example along a microfilament or microtubule, or in torque resulting in membrane scission or rotation of a flagellum. The energy required is obtained either from the hydrolysis of a nucleoside triphosphate or by an electrochemical proton gradient (proton-motive force).
Identifier: GO:0003774
Parent terms: is a molecular_function
Child terms with annotated genes: microfilament motor activity (1); microtubule motor activity (4)
